# ubiquitin-dependent protein catabolic process (GO:0006511)

Organism: Drosophila melanogaster
Source: FlyEnrichr library GO Biological Process GeneRIF
Set type: genes linked to the term through PubMed papers that mention both

Genes (19):
aux, Mul1, CkIalpha, Diap1, puff, ago, dco, sgg, TER94, Traf4, Nek2, rpr, Pink1, bsk, wg, park, Myc, lqf, Delta
